# lit-1

Organism: Caenorhabditis elegans
Source: WormEnrichr library PPI Hubs BioGRID 2018
Set type: interaction partners of the named gene

Genes (33):
smg-6, edc-4, ZK1055.7, Y57G7A.5, dlat-1, hsd-3, brp-1, tra-4, fbxl-2, F37A4.6, act-1, srz-6, nfi-1, F28H1.1, C06E7.4, F32H2.7, R02D5.1, chdp-1, pat-12, elks-1, lit-1, spe-44, gla-3, zfp-3, flh-1,
lir-1, trak-1, ztf-27, Y15E3A.5, ftn-2, pop-1, Y119C1A.1, wrm-1
